Organism: Homo sapiens
Source: miEAA, miRTarBase mature

microRNAs (2):
- hsa-miR-124-3p
- hsa-miR-335-5p

microRNA set: PLEKHA4
